Relations of Homo sapiens AFF2 in MSigDB transcription factor motif sets, through Pathway Commons

AFF2 has its expression controlled by ATF1; CEBPA; MAF; MYC.